Organism: Homo sapiens
Source: miEAA, miRWalk GO mature

microRNAs (21):
- hsa-miR-181a-5p
- hsa-miR-93-5p
- hsa-miR-155-5p
- hsa-miR-98-5p
- hsa-miR-27a-3p
- hsa-miR-17-5p
- hsa-miR-103a-3p
- hsa-miR-375-3p
- hsa-miR-222-3p
- hsa-miR-29c-3p
- hsa-miR-26b-5p
- hsa-miR-424-5p
- hsa-miR-340-5p
- hsa-miR-144-3p
- hsa-miR-128-3p
- hsa-miR-181b-5p
- hsa-miR-16-5p
- hsa-miR-107
- hsa-miR-26a-5p
- hsa-miR-101-3p
- hsa-miR-505-5p

microRNA set: GO0060252 positive regulation of glial cell proliferation
